# APOD

Organism: Homo sapiens
Source: Enrichr library BioPlex 2017
Set type: proteins that physically interact with the named protein or belong to its complex
Resource: http://bioplex.hms.harvard.edu/

Genes (26):
- ALCAM (activated leukocyte cell adhesion molecule)
- ARHGAP36 (Rho GTPase activating protein 36)
- ATP2B2 (ATPase plasma membrane Ca2+ transporting 2)
- CCN1 (cellular communication network factor 1)
- DHX57 (DExH-box helicase 57)
- DPPA4 (developmental pluripotency associated 4)
- EFEMP1 (EGF-like fibulin extracellular matrix protein 1)
- FCRL1 (Fc receptor like 1)
- GARRE1 (granule associated Rac and RHOG effector 1)
- GK (glycerol kinase)
- GPR3 (G protein-coupled receptor 3)
- HAX1 (HCLS1 associated protein X-1)
- MAZ (MYC associated zinc finger protein)
- MTMR9 (myotubularin related protein 9)
- NECTIN2 (nectin cell adhesion molecule 2)
- RNASE13 (ribonuclease A family member 13 (inactive))
- RNF126 (ring finger protein 126)
- RPE (ribulose-5-phosphate-3-epimerase)
- SERPINE2 (serpin family E member 2)
- SINHCAF (SIN3-HDAC complex associated factor)
- SLC35C1 (solute carrier family 35 member C1)
- SUMF2 (sulfatase modifying factor 2)
- TOR1A (torsin family 1 member A)
- TSNARE1 (t-SNARE domain containing 1)
- VNN2 (vanin 2)
- ZIC1 (Zic family zinc finger 1)
